# ZNF443 (zinc finger protein 443)

Organism: Homo sapiens
Source: ChEA3 tissue library, hematopoietic
Content: genes co-expressed with the factor in samples of this tissue

Co-expressed genes (300):
RP11-330M2.3 RP11-247I13.6 DISP1 CLEC5A FBLL1 SEPTIN2 RP11-175I17.6 MTFR2 HMGB2P1 RP11-574K11.27 TIMM9P2 LPGAT1 CTD-3105H18.16 VANGL1 RP11-384A12.1 HMGB3P1 CTC-459F4.6 NIP7 HSDL2 ALDH6A1 PSKH1 ZBTB43 COX6B1P4 RP11-810F22.1 RP5-1147A1.2
IGHVIII-67-4 RP4-560B9.6 FICD ATP6V1B2 CSPG4P11 MTF2 DHFRP1 OR13C3 HSPA8P7 CROCCP1 RP11-727A23.8 AKR7A3 SMCHD1 TSR2 ZNF827 ACTG1P23 TIMELESS TRIM60P17 RP11-392E22.9 AC006461.2 FAM86LP UTP6 SRSF8 RPL12P50 TRAF3
EDAR RPL5P16 RP4-728D4.3 RP11-864J10.2 TMBIM7P COPS5 RP11-724O16.1 SLFN14 GAD2 GNG10P1 RP11-277I20.2 RP11-312J18.5 DSN1 ZNF519P4 AC090453.1 DENND10 RRM2P3 VRK1 E2F7 HMGN2P7 JAGN1 CYP2AB1P MTND5P28 TEF HSP90AB6P
RP11-5K16.3 RP11-160C18.4 NOP56P1 CHSY1 SCX MPP7 SMARCC1 ZNF638 HIGD1A CENPP RASL11A STT3A LYG1 IGHV2OR16-5 OR51J1 SLC27A4 FANCB AC118758.1 RP11-405A12.1 RPL19P20 BNIP3P18 COLEC10 TMEM14EP FAM86C1P MTND5P14
HSPA8P1 DDX31 RP11-29B11.5 RP11-397D21.1 TSEN15 RP3-401D24.1 SS18 GRWD1 AP000619.6 PUS7 NRIP1 RP4-635A23.4 NMD3P2 PER2 RP11-277I20.3 METTL8P1 POLA2 TRIAP1 POLRMT MEAF6 FAM86FP LRRC63 AC026185.1 GRAMD2B SETP11
ERG28 ELF1 EEF1E1P1 VBP1 AC243756.1 MCM4 CTD-2301A4.3 GPR45 PA2G4P1 RP11-609L3.2 HMGN2P40 TSPYL2 SUMO2P18 RP11-261C10.7 ZNF257 RP11-7G12.1 CENPW SNX29 RP1-273G13.2 COQ5 SDR42E1P3 ITIH6 ARPP19 RP11-573M3.3 COBLL1
MAST2 OR2S2 PPIAL4E RPL29P30 RP11-973N13.5 DSTYK RP11-757O6.7 FTH1P16 RP5-934G17.6 SMYD2 AC114755.3 CASP4 IGHVIV-44-1 HADHAP1 SLC16A7 DIRAS3 CTC-550B14.1 RP4-566D2.1 CAMK2G PPIAP6 RTN2 AC013474.4 FAM32A SUCLG1 RP11-63P12.2
KATNAL2 VKORC1 RP11-632C17__A.1 MED28 HTATIP2 MSH3 LARP1 RP11-147B8.4 TRBV23OR9-2 RP11-844G16.1 RP11-745A24.2 CTA-440B3.1 ALX4 AC005822.1 HNRNPA1P44 NECAB1 FAM187A SYN3 RPS20P1 RP1-15D7.1 PET117 BNIP3P13 HSPA8P8 PLSCR5 ZNF35
RASA4DP PSME4 RPL23AP56 DAPL1 DHDDS ZG16 LINC00265-2P AC111155.1 INTS11 STK33P1 RP11-79P5.3 CTD-2313D3.1 ZEB2 GUCY2F CIBAR1P1 FAM90A24 ERI3 AC104451.2 HEXA CHRAC1 ALDH3A2 SH3YL1 OR4F13P GFRAL RP11-927P21.7
RP11-106M7.4 ANKS6 FLRT1 SCB-64M4.1 PPME1 HCN1 RP13-279N23.2 PCGF6 SGO1P1 RP11-178C3.6 LPO RP11-201O14.2 RPL30P3 TUT4 MITD1 TAF8 RP11-347C12.1 SMYD1 AC009487.6 CCDC34 AC104843.3 PDCD11 CCDC171 COX6A1P3 ADK
TEX30 AC141586.5 KCTD9P2 PIGM RFT1 RP11-166O4.4 OR1R1 AKAP5 WASF1 TDG MTMR6 RP11-584P21.4 HSPA8P5 TUB RBM48P1 BRCA2 GOPC RAD50 ODAD3 TNFAIP8 CRB3 FAM3B SLC25A10 KLHL5 PTPN2P2
ATP6V0A4 PLA2G4D ANP32E RDM1 NUTF2P7 HRH4 DTYMK UBE2L2 CTD-2184D3.1 NOP56P3 GNB4 RP11-478B9.2 LIPT2 CHIAP2 SLC35F1 RP11-746M1.8 DDX12P NUDT15 RBL1 PRDX6 BMS1P2 PDPK1 NFATC2IP CDHR2 TMEM11
